MIR3648-1 (Homo sapiens): relations recorded in curated interaction databases

MIR3648-1 interacts with TRIM25 (BioGRID) [PMID 29117863].